UV-sensitive syndrome
Homo sapiens, DISEASES (Jensen lab), knowledge channel; confidence from 1 to 5

A skin disease characterized by photosensitivity and liver spots (solar lentigines).

Identifier: DOID:0060240
Parent terms: is a autosomal recessive disease; is a syndrome; is a photosensitivity disease

Genes annotated directly (3):
- ERCC6 (ERCC excision repair 6, chromatin remodeling factor): confidence 5, MedlinePlus
- ERCC8 (ERCC excision repair 8, CSA ubiquitin ligase complex subunit): confidence 5, MedlinePlus
- UVSSA (UV stimulated scaffold protein A): confidence 5, MedlinePlus
